# vacuolar transport: decreased

Organism: Candida albicans SC5314
Source: Candida Genome Database phenotype annotations

Transport of proteins into the vacuole.

Genes whose perturbation gives this phenotype (4):
- BRO1 (Bro1p): null, homozygous diploid, classical genetics, defect in multivesicular body (MVB) transport to the vacuole PMID:15590834
- VPS4 (AAA family ATPase): null, homozygous diploid, classical genetics, defect in multivesicular body (MVB) transport to the vacuole PMID:15590834
- SNF7 (ESCRT-III subunit protein): null, homozygous diploid, classical genetics, defect in multivesicular body (MVB) transport to the vacuole PMID:15590834; null, homozygous diploid, classical genetics, defect in multivesicular body (MVB) transport to the vacuole PMID:18974864
- VPS36 (ESCRT-II subunit protein): null, homozygous diploid, classical genetics, defect in multivesicular body (MVB) transport to the vacuole PMID:18974864
